Organism: Homo sapiens
Source: DSigDB
Evidence: PubChem bioassay activity

Targets (5):
- ALDH1A1 (aldehyde dehydrogenase 1 family member A1): Potency 22.3872 uM
- CYP1A2 (cytochrome P450 family 1 subfamily A member 2)
- CYP2C19 (cytochrome P450 family 2 subfamily C member 19): Potency 0.0794 uM
- CYP2D6 (cytochrome P450 family 2 subfamily D member 6 (gene/pseudogene)): Potency 0.0501 uM
- RGS4 (regulator of G protein signaling 4): Potency 8.4368 uM

Compound: ns-398
